NONMMUG007832
Mus musculus, miEAA, NPInter mature

microRNAs (24):
mmu-miR-17-5p, mmu-miR-6383, mmu-miR-20a-5p, mmu-miR-98-5p, mmu-miR-154-5p, mmu-miR-196b-5p, mmu-miR-376c-3p, mmu-miR-493-3p, mmu-miR-106b-5p, mmu-miR-29b-3p, mmu-miR-93-5p, mmu-miR-329-3p, mmu-miR-376b-3p, mmu-miR-186-5p, mmu-miR-29c-3p, mmu-miR-106a-5p, mmu-miR-20b-5p, mmu-miR-362-5p, mmu-miR-431-5p, mmu-miR-532-5p, mmu-miR-487b-3p, mmu-miR-196a-5p, mmu-miR-412-5p, mmu-miR-6339
